# Medulloblastoma

Organism: Homo sapiens
Source: Comparative Toxicogenomics Database

Marker or mechanism genes (46):
- APC (APC regulator of Wnt signaling pathway): PMID 7661930
- ATOH1 (atonal bHLH transcription factor 1): PMID 18347096
- BRCA2 (BRCA2 DNA repair associated): OMIM 155255
- BRD2 (bromodomain containing 2): PMID 24231268
- BRD3 (bromodomain containing 3): PMID 24231268
- BRD4 (bromodomain containing 4): PMID 24231268, 31594641
- CCNE1 (cyclin E1): PMID 19270706
- CDK6 (cyclin dependent kinase 6): PMID 19270706, 23138228
- CDK9 (cyclin dependent kinase 9): PMID 31594641
- CTNNB1 (catenin beta 1): OMIM 155255
- DDX3X (DEAD-box helicase 3 X-linked): PMID 27058758
- DNMT1 (DNA methyltransferase 1): PMID 19155313
- EHMT1 (euchromatic histone lysine methyltransferase 1): PMID 19270706
- ELP1 (elongator acetyltransferase complex subunit 1): OMIM 155255
- ERBB2 (erb-b2 receptor tyrosine kinase 2): PMID 20168248
- FLI1 (Fli-1 proto-oncogene, ETS transcription factor): PMID 19270706
- GPR161 (G protein-coupled receptor 161): OMIM 155255
- HIC1 (HIC ZBTB transcriptional repressor 1): PMID 18347096
- IRS2 (insulin receptor substrate 2): PMID 19270706
- KAT6A (lysine acetyltransferase 6A): PMID 19270706
- KDM4B (lysine demethylase 4B): PMID 19270706
- KDM4C (lysine demethylase 4C): PMID 19270706
- L3MBTL2 (L3MBTL histone methyl-lysine binding protein 2): PMID 19270706
- L3MBTL3 (L3MBTL histone methyl-lysine binding protein 3): PMID 19270706
- MPL (MPL proto-oncogene, thrombopoietin receptor): PMID 19270706
- MYC (MYC proto-oncogene, bHLH transcription factor): PMID 19270706, 31694585
- MYCL (MYCL proto-oncogene, bHLH transcription factor): PMID 19270706
- MYCN (MYCN proto-oncogene, bHLH transcription factor): PMID 19270706
- OTX2 (orthodenticle homeobox 2): PMID 19270706
- PDGFRA (platelet derived growth factor receptor alpha): PMID 19270706
- PIK3CG (phosphatidylinositol-4,5-bisphosphate 3-kinase catalytic subunit gamma): PMID 21652733
- PRAME (PRAME nuclear receptor transcriptional regulator): PMID 16179254
- PTCH1 (patched 1): PMID 18347096, 19155313, 19213072
- PTCH2 (patched 2): OMIM 155255
- RASSF1 (Ras association domain family member 1): PMID 21880625
- S100A10 (S100 calcium binding protein A10): PMID 17579622
- S100A4 (S100 calcium binding protein A4): PMID 17579622
- S100A6 (S100 calcium binding protein A6): PMID 17579622
- SCG5 (secretogranin V): PMID 17334394
- SCML2 (Scm polycomb group protein like 2): PMID 19270706
- SKP2 (S-phase kinase associated protein 2): PMID 19270706
- SMYD4 (SET and MYND domain containing 4): PMID 19270706
- STAT3 (signal transducer and activator of transcription 3): PMID 19001435
- STRADA (STE20 related adaptor alpha): PMID 21652733
- SUFU (SUFU negative regulator of hedgehog signaling): OMIM 155255
- VAV1 (vav guanine nucleotide exchange factor 1): PMID 19270706

Therapeutic target genes (2):
- ESR2 (estrogen receptor 2): PMID 21351254
- PRMT5 (protein arginine methyltransferase 5): PMID 31694585

Identifier: MESH:D008527
